Disease: short stature, facial dysmorphism, and skeletal anomalies with or without cardiac anomalies 2
Species: Mus musculus
Database: Alliance of Genome Resources disease annotations
Description: A syndrome characterized by reduced growth, thin and short long bones, distinctive facial dysmorphism, dental and skeletal abnormalities, and absence of developmental delay or intellectual disability that has material basis in homozygous or compound heterozygous mutation in the SCUBE3 gene on chromosome 6p21.31.
Identifier: DOID:0112358
Synonyms: SSFSC2
Parent terms: is a autosomal recessive disease; is a Short Stature, Facial Dysmorphism, and Skeletal Anomalies with or without Cardiac Anomalies
Evidence codes: IEA electronic annotation

Associated genes (1):
- Scube3 (signal peptide, CUB domain, EGF-like 3): implicated via orthology, IEA based on SCUBE3 (Hsa)
